# Motor Cortex-cluster-PVALB+ KCNIP2+ Layer 5-6 GABAergic Neuron

Organism: Homo sapiens
Source: Enrichr library Azimuth 2023
Set type: marker genes of a cell type
Resource: https://azimuth.hubmapconsortium.org/

Genes (9):
- CDH8 (cadherin 8)
- GULP1 (GULP PTB domain containing engulfment adaptor 1)
- KCNIP2 (potassium voltage-gated channel interacting protein 2)
- LYPD6 (LY6/PLAUR domain containing 6)
- PAWR (pro-apoptotic WT1 regulator)
- PVALB (parvalbumin)
- SORCS3 (sortilin related VPS10 domain containing receptor 3)
- THSD7B (thrombospondin type 1 domain containing 7B)
- WIF1 (Wnt inhibitory factor 1)
